Organism: Mus musculus
Source: RegNetwork

Targets (4):
Smad1, Smad5, Smad7, Smad9

Regulator: Klf10 (Kruppel-like transcription factor 10)
